GO0002221 pattern recognition receptor signaling pathway
Mus musculus, miEAA, miRWalk GO mature

microRNAs (1):
mmu-miR-9-5p
